GO term: ribose phosphate diphosphokinase activity
Species: Candidozyma auris
Database: Gene Ontology annotations
Description: Catalysis of the reaction: D-ribose 5-phosphate + ATP = 5-phospho-alpha-D-ribose 1-diphosphate + AMP + 2 H+.
Identifier: GO:0004749
Synonyms: ribose-phosphate pyrophosphokinase activity
Parent terms: is a diphosphotransferase activity
Aspect: molecular function
Evidence codes: IEA electronic annotation

Genes annotated directly: enables, IEA (4):
CJI97_000019 CJI97_001307 CJI97_002433 CJI97_004261
